# Esophageal Diseases

Organism: Homo sapiens
Source: Harmonizome dataset CTD Gene-Disease Associations
Set type: disease
Association: gene-disease associations by manual literature curation
Measurement: association by literature curation

Genes (28):
- TRPV1 (transient receptor potential cation channel subfamily V member 1)
- MPO (myeloperoxidase)
- IL1B (interleukin 1 beta)
- IL6 (interleukin 6)
- SLC22A2 (solute carrier family 22 member 2)
- CAT (catalase)
- IFNG (interferon gamma)
- CXCL1 (C-X-C motif chemokine ligand 1)
- GAST (gastrin)
- CALCA (calcitonin related polypeptide alpha)
- CASP3 (caspase 3)
- FOS (Fos proto-oncogene, AP-1 transcription factor subunit)
- TNF (tumor necrosis factor)
- CXCL8 (C-X-C motif chemokine ligand 8)
- HSPA1A (heat shock protein family A (Hsp70) member 1A)
- IL10 (interleukin 10)
- SLC22A8 (solute carrier family 22 member 8)
- ICAM1 (intercellular adhesion molecule 1)
- HMOX1 (heme oxygenase 1)
- CXCL2 (C-X-C motif chemokine ligand 2)
- TIMP1 (TIMP metallopeptidase inhibitor 1)
- TGFA (transforming growth factor alpha)
- GADD45A (growth arrest and DNA damage inducible alpha)
- IL12A (interleukin 12A)
- IL4 (interleukin 4)
- CYP2C19 (cytochrome P450 family 2 subfamily C member 19)
- SELL (selectin L)
- MYC (MYC proto-oncogene, bHLH transcription factor)

Link: http://ctdbase.org/detail.go?type=disease&acc=MESH:D004935
